CDP-diacylglycerol-serine O-phosphatidyltransferase activity
Aspergillus nidulans FGSC A4, Gene Ontology annotations

Catalysis of the reaction: CDP-diacylglycerol + L-serine = CMP + O-sn-phosphatidyl-L-serine.

Identifier: GO:0003882
Parent terms: is a CDP-alcohol phosphatidyltransferase activity
Aspect: molecular function
Evidence codes: IEA electronic annotation

Genes annotated directly (1):
- ANIA_10701 (CDP-diacylglycerol-serine O-phosphatidyltransferase): enables, IEA
